# HIVEP2 (HIVEP zinc finger 2)

Organism: Homo sapiens
Source: DoRothEA, low-confidence levels D and E
Confidence scale: A (highest, curated) to E (lowest, predicted from motifs or co-expression)

Confidence E, positive mode of regulation (419):
ABL1, ABL2, ACADS, ACBD3, ACP2, ACSL4, ACTN1, ACTN4, ADAM17, ADAM19, ADAM9, AFAP1, AFF4, AGO2, AKAP12, ALKBH7, AMD1, AMOTL1, ANKRD12, ANP32E, ARFGAP3, ARHGAP23, ARHGEF12, ARID1B, ARID5A,
ARID5B, ARIH1, ARL13B, ASH1L, ATF6, ATP11C, ATP13A3, ATP2A2, ATP2B1, ATP8B1, ATRX, ATXN7, B4GALT5, BACH1, BACH2, BAZ1A, BCAT2, BCOR, BLOC1S1, BMAL2, BMPR2, BRAF, BRD4, BTAF1, C6orf136,
C8orf82, CAMSAP2, CASTOR1, CCDC9, CCNK, CD44, CDK17, CDK2, CDK5, CDR2, CEBPZ, CFAP97, CHCHD5, CHD1, CHD2, CHSY1, CLIP1, CMIP, CNN3, CNPY2, CORO1B, CPEB4, CPT2, CPTP, CREB5,
CREM, CRTC3, CRY1, CRYBG3, CTNNA1, CYB561D2, CYLD, DACT1, DALRD3, DCAF1, DCP1A, DDX18, DDX21, DENND4A, DENND5A, DGKD, DHRS4L2, DHX15, DIAPH1, DICER1, DLGAP4, DNAJC30, DNAJC4, DUSP16, DYNC2I2,
E2F3, ECHS1, ELAC1, ELK4, ELL, ELOVL5, ELP6, ERN1, ESYT2, ETF1, ETFB, ETS2, ETV6, EXT1, FAM91A1, FARP1, FAT1, FBXO11, FBXW11, FNDC3A, FNDC3B, FNIP2, FOSL2, FOXJ2, FOXJ3,
FOXN3, FOXP1, FYCO1, G3BP2, GCDH, GIPC1, GJA1, GLS, GNG12, GNL2, GRHL1, GTPBP1, HGH1, HIF1A, HIPK1, HIPK3, HIVEP1, HIVEP3, HLA-A, HLA-B, HLA-C, HLA-E, HLA-F, HLA-G, HMGCL,
HNRNPF, HNRNPH2, HOMER1, HRH1, HYCC1, IFFO2, IFI16, IL17RC, IL1RAP, IL6ST, ITCH, ITGAV, ITGB3, JMJD1C, JOSD1, JOSD2, KAT6A, KCTD10, KCTD20, KDM7A, KDSR, KMT2E, KPNA6, LAMTOR1, LARP4,
LATS2, LDHD, LIMS1, LRP12, LRRFIP1, MACF1, MAFF, MAP3K5, MCRS1, MED13L, MED14, MED18, MEF2A, MICAL2, MLST8, MMAB, MPDZ, MPND, MRPS33, MSN, MTCO2P12, MVK, MXD4, MYC, MYCBP2,
NAF1, NAGPA, NAMPT, NBPF15, NCOA7, NDEL1, NFAT5, NFATC1, NFKB1, NFKB2, NFS1, NHERF2, NOAZFP, NOLC1, NPRL3, NR2F6, NRIP1, NUDT16L1, NUFIP2, NUP153, NUP58, NUP98, OPLAH, OSMR, OTUD4,
OXLD1, PALM2AKAP2, PANX1, PARP14, PATL1, PCDHGB7, PCDHGC3, PCGF5, PCNX1, PCYT2, PDE4B, PDLIM5, PEX11G, PFKP, PGLS, PGM2L1, PHF20, PHLDB2, PICALM, PIKFYVE, PIP5K1A, PITPNB, PLEKHG1, PLSCR1, PM20D2,
PNPLA8, PNRC1, POM121C, POP5, PPFIBP1, PPP1R16A, PPP1R18, PPP3CC, PPRC1, PPTC7, PRADC1, PRDM2, PRNP, PRRC2C, PSME4, PTGS2, PTP4A1, PTPN18, PUM1, PVR, PXMP2, RAB21, RAB3GAP2, RAB5A, RAI1,
RAI14, RAP1B, RASSF8, RBMS1, RCAN1, REL, RELA, RELB, RELL1, REV1, REV3L, RGS16, RIF1, RIOK1, RIPK2, RLF, RLIM, RNF145, RNF169, RNF19B, RNMT, RPP25L, RPS6KA3, RPUSD3, RYBP,
S1PR3, SACS, SAMD4A, SAMD4B, SAV1, SCAF4, SEC24A, SEC24D, SEH1L, SETD5, SFXN2, SH3BP5, SH3RF1, SIK2, SIK3, SIN3A, SINHCAF, SIRT3, SLC25A1, SLC25A10, SLC25A11, SLC25A20, SLC30A7, SLC33A2, SLC41A1,
SLC4A7, SLC71A1, SLC9B2, SLK, SMAD3, SMARCC1, SMARCD2, SMC5, SMUG1, SNX25, SNX9, SPAG9, SPEN, SPHK2, SRFBP1, SSH1, SSNA1, STAT3, STAU1, STK38L, STX11, SUSD6, SWAP70, SWSAP1, TAF4B,
TANC1, TAOK1, TASOR2, TBC1D22B, TCTA, TEX264, TGFB3, THEM6, THOC2, TMEM120A, TMEM141, TMEM165, TMEM219, TMEM223, TMF1, TNFAIP1, TNFRSF10B, TNKS2, TOP1, TOR2A, TP53BP2, TPM4, TRAPPC1, TRAPPC10, TRAPPC2L,
TRIB1, TRIM44, TRPC4, TSC22D2, TST, TSTD2, TXN2, TYSND1, UBA6, UBAP1, UBAP2L, UBE2D3, UBE2V1, UBL7, UBQLN1, UBR1, UBR5, UGCG, URM1, UROS, USP12, USP32, USP36, USP37, USP42,
VGLL4, VPS13D, WDR13, WDR43, WWTR1, YAP1, YBX3, YES1, YWHAG, ZBTB11, ZBTB21, ZCCHC14, ZDHHC12, ZFP91, ZHX2, ZNF460, ZNF800, ZNFX1, ZSWIM6
